Organism: Rattus norvegicus
Source: Gene Ontology annotations
Aspect: biological process
Evidence codes: IEA electronic annotation; ISO sequence orthology

Genes annotated directly (1):
- Epo (erythropoietin): involved in, IEA; ISO

GO term: negative regulation of erythrocyte apoptotic process
Any process that stops, prevents or reduces the frequency, rate or extent of erythrocyte apoptotic process.
Identifier: GO:1902251
Synonyms: down regulation of erythrocyte apoptotic process; down regulation of RBC apoptotic process; down regulation of red blood cell apoptotic process; down-regulation of erythrocyte apoptotic process; down-regulation of RBC apoptotic process; down-regulation of red blood cell apoptotic process
Parent terms: is a negative regulation of myeloid cell apoptotic process; is a regulation of erythrocyte apoptotic process
Regulates: negatively regulates erythrocyte apoptotic process
